# 17297478-SuppTable5

Organism: Homo sapiens
Source: Harmonizome dataset GeneSigDB Published Gene Signatures
Set type: PubMedID
Association: gene-PubMedID associations by PubMedID of publication reporting gene signature
Measurement: association by data aggregation

Genes (795):
AADAC, AATF, ABAT, ABCA8, ABHD10, ABHD11, ABHD12, ACAA2, ACE2, ACKR4, ACOX2, ADA, ADAM28, ADAT2, ADGRG2, ADGRL3, ADH1B, ADIPOQ, ADORA2B, ADRB2, ADTRP, AFF3, AGO2, AGTR1, AIFM2,
AJUBA, AKR1C2, ALDH1A1, ALDH1A2, ALDH1L2, ALDH6A1, ALKAL2, ALYREF, AMPD1, AMPH, ANGPT1, ANGPTL1, ANKRD10, ANLN, ANP32E, AOPEP, APEX2, APOA1, APOC3, AQP4, ARHGAP24, ARHGAP8, ARL5B, ARMCX1, ARMCX2,
ARPC4, ARRDC4, ASAH2B, ASCL2, ASPA, ASPM, ASS1, ATAD2, ATG16L1, ATP10B, ATP11A, ATP1A2, ATP4A, ATP4B, ATP5PF, AURKA, BARD1, BCHE, BEND5, BEX1, BEX2, BEX5, BID, BIRC5, BMPR1B,
BMS1, BNIP3, BOK, BPIFA1, BRCA1, BRIP1, BUB1, BUB1B, BUB3, BYSL, C14orf132, C16orf89, C19orf33, C6, C7, C8orf33, CALML4, CAMK2N1, CASQ2, CAVIN2, CBLIF, CBX2, CCL5, CCNA2, CCNB1,
CCNB2, CCNE1, CCR2, CCT3, CD302, CD36, CD79A, CD9, CDC20, CDC25B, CDC34, CDC6, CDCA2, CDCA5, CDCA7, CDH17, CDH19, CDH3, CDK1, CDK12, CDK6, CDKN3, CDR2L, CEMIP, CENPA,
CENPF, CENPH, CENPK, CENPL, CENPM, CENPN, CENPU, CENPW, CEP55, CEP72, CEP85L, CFH, CFL2, CFTR, CGNL1, CHEK1, CHGA, CHGB, CHI3L1, CHRDL1, CITED2, CKAP2, CKMT2, CKS1B, CKS2,
CLDN1, CLDN10, CLDN2, CLDN3, CLDN7, CLDND1, CLN8, CLRN3, CLTRN, CLU, CNN1, CNTN1, COL4A6, COL7A1, COMMD5, COQ6, CPA2, CPE, CPLX1, CSE1L, CSPG5, CSTF3, CTNNB1, CTSB, CTSS,
CTSV, CWH43, CXCL1, CXCL12, CXCL3, CXCL5, CXCL8, CYBRD1, CYC1, CYP1B1, CYP2C18, CYP2C19, CYP2C9, CYP3A4, CYTIP, DAB1, DCAF13, DEPDC1, DEPDC1B, DGKH, DHFR, DHX8, DKC1, DLEU2, DLGAP5,
DMD, DNAAF4, DNAJC6, DNER, DPP3, DPT, DSCC1, DTL, DTNA, DUSP5, E2F7, E2F8, EBF1, EBNA1BP2, ECHDC3, ECRG4, ECT2, EFEMP1, EFNA4, EFTUD2, EIF3B, EIF4E3, ELAPOR1, ELL2, EML4,
ENO1, ENPP2, ENTPD3, ENTPD5, EPHB2, ERBIN, ERO1B, ESCO2, ESRRG, ETNPPL, EVI2B, EXT1, EZH2, F12, F13A1, FABP4, FAM107A, FAM133B, FAM20A, FAM20B, FAM30A, FAM3B, FAM50A, FANCD2, FANCI,
FAR2, FBXO31, FBXO32, FCRL5, FEN1, FERMT1, FGF2, FHL1, FIGN, FIGNL1, FKBP5, FMO5, FOSL1, FOXA2, FOXM1, FUBP1, FUT9, GABARAPL3, GABBR1, GABRB3, GAD1, GADD45B, GAS1, GATA5, GC,
GCNT2, GDF15, GGH, GHR, GINS1, GINS2, GINS4, GIP, GKN1, GKN2, GLUL, GMPR, GNAO1, GNG7, GPER1, GPM6B, GPR155, GPRC5A, GPSM2, GPX3, GREM2, GRIP2, GRN, GSPT2, GSS,
GSTA1, GSTA3, GSTCD, GTPBP4, GTSE1, GUCY2C, H19, HHIP, HLF, HMGA1, HMGB1, HMGB3, HMGN5, HMMR, HNRNPU, HOXA10, HOXC6, HPGD, HSPB1, HSPB8, HSPE1, HSPH1, HUS1, ID4, IDH3B,
IDUA, IER5L, IFI6, IFITM1, IFITM2, IFITM3, IGHA1, IGHM, IGKC, IGKV1-13, IGKV1-37, IGLC2, IGLL5, IGLV3-25, IL15RA, IL17RB, IL2RB, IL6R, ILDR1, INA, INHBA, INTS2, IQGAP3, IRX2, IRX3,
ISG15, ITGA2, ITGA6, ITIH5, ITM2A, ITPA, JAM2, JCHAIN, JPH1, JPT1, JPT2, JUP, KANK4, KCNE2, KCNE3, KCNJ15, KCNJ16, KCNJ5, KCNMB2, KCNN4, KCTD1, KDM1B, KIF14, KIF15, KIF18B,
KIF20A, KIF4A, KIF5C, KIF9, KIT, KLF15, KLF5, KLF9, KLHL21, KLK10, KLK6, KLK7, KMT2E, KNL1, KRT18, KRT7, LACTB2, LAMA2, LAMA3, LAMA5, LAMC2, LAPTM4B, LARP6, LCN2, LDB3,
LDHB, LEPR, LIF, LIFR, LIPF, LMNB2, LONRF2, LPP, LRP8, LRRC17, LY9, LYAR, LYVE1, MACC1, MAD2L1, MAF, MAGEA3, MAGEH1, MAGI2, MAL, MAMDC2, MANEA, MAOA, MAP7D2, MAP9,
MARVELD3, MATR3, MCF2L, MCM10, MCM2, MCM4, MCM5, MCTP1, MDFIC, MELK, MEP1B, MFAP5, MIPEP, MIR106B, MKI67, MMP3, MMP7, MRPL13, MRPS10, MRPS16, MRPS17, MRPS28, MRTO4, MSRB1, MSX2,
MT1E, MT1F, MT1H, MT1M, MT1X, MTCH2, MTFR2, MTHFD1L, MTTP, MUC13, MUC3A, MUC4, MYB, MYBL2, MYEOV, MYG1, MYOC, MYOF, MYRIP, MZT1, NAA25, NAP1L2, NASP, NCAM1, NCAPG,
NCAPG2, NCBP2, NDC80, NDNF, NDUFA10, NEK2, NEK3, NELFCD, NEXMIF, NLRP7, NLRX1, NME1-NME2, NME5, NMU, NOP16, NOP56, NOX5, NPM1P22, NR3C1, NR3C2, NSD2, NSUN5, NTN3, NTN4, NTPCR,
NTRK3, NUDCD1, NUF2, NUP155, NUP58, NUP62CL, NUP93, NUSAP1, OMD, OVOL1, P2RY14, PALM2AKAP2, PARPBP, PBK, PBLD, PCBD1, PCDH20, PCDH7, PCDH9, PCK2, PCLAF, PDCD6, PDGFC, PDGFD, PDK4,
PDP1, PDSS1, PDZK1IP1, PELI2, PFDN2, PFDN4, PFKP, PGA5, PGC, PGRMC1, PHF20, PI3, PID1, PIEZO1, PITPNB, PKD1P1, PKD2L2, PKIB, PLCXD3, PLIN1, PLLP, PLN, PLP1, PLPP3, PMEPA1,
PMS2P9, PNOC, POLD3, POLR2G, POP1, POP7, POSTN, POU2AF1, PPOX, PPP2R3A, PRC1, PRDM16, PRELID1, PRIMA1, PRKACB, PRKD3, PRMT1, PROX1, PRPF4, PSMA7, PSMB8, PTGDR2, PTGER3, PTMA, PTPRZ1,
PTRH1, PTTG1, PUS7, PWWP3B, RAB27A, RAB9B, RACGAP1, RAD18, RAD51AP1, RAD54B, RAI2, RARRES1, RASGEF1A, RBM19, RBM42, RBMS3, RBP2, RBPMS2, RCAN2, REG1A, RETNLB, RFC3, RGMB, RGS13, RGS4,
RIMS3, RNF123, RNF149, RNF180, RNF19B, RNLS, RORA, RP9, RPA3, RPL8, RPS21, RRM2, RRS1, RUMY1, RUNX1, RUVBL2, S100A10, S100A11, S100A6, SAC3D1, SACK1H, SAMD5, SBSPON, SCARA5, SCGB2A1,
SCN7A, SCRIB, SCUBE2, SCYL1, SELENOP, SEMA4A, SEMA4B, SEPTIN6, SERPINB5, SERPINI1, SETBP1, SFR1, SFRP1, SFXN4, SGO2, SH3GL2, SHANK3, SHISA3, SHKBP1, SHQ1, SIDT2, SKA3, SKP2, SLAMF7, SLC15A1,
SLC16A7, SLC18A2, SLC1A2, SLC26A7, SLC28A2, SLC28A3, SLC2A12, SLC2A2, SLC36A4, SLC39A10, SLC39A4, SLC4A11, SLC52A2, SLC60A1, SLC6A8, SLIT2, SMAD3, SMARCA1, SMARCA4, SMARCE1, SMC4, SMIM11, SNORD14E, SNRPB, SNRPD1,
SNRPN, SNURF, SNX24, SNX5, SOBP, SOD2, SORBS2, SOSTDC1, SOX2, SOX6, SPART, SPDL1, SPIDR, SPIN4, SPINK2, SPMIP6, SPP1, SPTAN1, SRPX, SST, SSTR1, ST3GAL6, ST8SIA4, STAMBPL1, STAP1,
STK3, STK31, STK4, STOX2, STRIP2, SULT1B1, SULT1E1, SULT2A1, SUSD4, SVEP1, SYNM, SYNPO2, SYT4, TACSTD2, TALDO1, TBCB, TCEAL2, TENT5C, TFAP2A, TFAP2C, TFDP1, TFRC, THOC3, THSD4, TIMM17A,
TK1, TM4SF1, TMC5, TMED6, TMED9, TMEFF2, TMEM100, TMEM158, TMEM45B, TMEM47, TMEM68, TMPRSS15, TMPRSS4, TMT1A, TNFRSF17, TNRC18, TOP2A, TPCN2, TPM1, TPX2, TRA2A, TRGC2, TRIM31, TRIM47, TRIO,
TRIP13, TRMT6, TRUB2, TSC22D3, TTK, TTLL7, TUBA4A, UBE2C, UBE2QL1, UBE2T, UBL3, UCHL3, UGT2B15, UGT2B17, UGT2B28, UHRF1, UNC5D, UPP1, UTP4, VARS1, VEPH1, VLDLR, VPS50, VSTM2A, WDR72,
WDR77, WDR90, WIF1, WRNIP1, XPO5, XRCC4, XRCC5, ZDHHC11, ZFP41, ZIC2, ZNF117, ZNF277, ZNF367, ZNF385B, ZNF471, ZNF511, ZNF592, ZNF703, ZNF792, ZWINT

Study: PMID:17297478
Link: http://genesigdb.org/genesigdb/signaturedetail.jsp?signatureId=17297478-SuppTable5
